# Smooth muscle contractile fiber

Organism: Homo sapiens
Source: Enrichr library Jensen COMPARTMENTS
Set type: proteins located in a subcellular compartment
Resource: http://compartments.jensenlab.org/

Genes (25):
GAL, FABP3, SAMHD1, MYL9, SLC3A2, CALD1, GRP, VIP, TWIST1, FABP2, MYLK, OXT, PCAT4, NPY, FABP1, TRIM37, MT-TK, PTK7, CD34, KANTR, PIWIL4, REN, ELN, ACE, TAC1
